Organism: Homo sapiens
Source: ChEA3 tissue library, adipose
Content: genes co-expressed with the factor in samples of this tissue

Co-expressed genes (300):
SIRT5, SLC4A1, RPS7P4, HERC2P4, DPPA4, RAB11FIP4, RAB11FIP1P1, DUOX1, MACROD2, ZNF44, CHST6, TPM3P9, GS1-114I9.3, RP11-73B2.6, MLLT3, HS3ST1, CHRNA7, LA16C-306E5.2, RYR3, A2ML1, RGPD8, CDCA3, SIX3, ADCY10P1, RP11-402K9.1,
CYP4F11, TESPA1, RP11-507K12.1, ZNF566, USP28, LMLN, SHISA7, KSR2, ZNF792, ZNF766, ARID3B, HFM1, RLIMP2, PPDPFL, RP11-176H8.3, CTC-338M12.13, RP1-159M24.1, EFHC2, RPL14P3, RPL37P23, HEY2, RP11-386M24.4, RP11-244J10.1, ANKEF1, TTC39A,
TNRC18P1, SLITRK2, DCAF12, HES7, DPF1, PTGDR, LINC02210, FAM221A, GCOM1, CCDC200, AC006014.8, TTBK2, DPY19L1P2, DNAAF1, YIPF4, TMEM17, RP11-475C16.1, RP11-452N17.1, NEURL1, ATCAY, TAB3, PIPSL, TRIM58, FAM149A, RAB12,
ACSL6, ABC13-48559800H2.1, LRRC37A16P, CFHR1, SLC37A4, ZNF419, CEACAM3, TIPIN, FTH1P20, RP11-111M22.2, LGALSL, ZFP2, GCA, PAAF1, SFMBT2, C15orf40, CH507-9B2.9, CCDC180, USP49, HSP90AB3P, CDH6, SFXN2, ZNF318, ZNF253, HMGN2P46,
ZNF382, AC093616.4, TEKT4P2, NRBF2P3, RASSF9, ZCCHC8, RUBCN, DMC1, NANOG, EXPH5, SPATA6, FGF23, KLHL4, TEX21P, FILIP1, TRIML2, ZNF844, GPAA1P2, ZNF169, ZNF726, BATF2, ZNF71, AC073065.3, DLX6, EEF1AKMT3,
RP11-583F2.1, RP11-384K6.6, TBXAS1, SMG1P7, FOXL2NB, NFATC2IP, CCDC152, MSH5, LCN15, ADAMTS18, NEDD8-MDP1, MON1B, CACNB4, DRAXIN, SHC4, RP13-104F24.3, SCN3B, ZNF462, RP11-568K15.1, ASTE1, BKGD, MCM8, XKR5, SLC38A11, YWHAQP5,
ARHGEF39, ZNF850, POLR2J4, SETDB2, RPS23P8, AP000925.2, OLA1P2, CPEB2, DNM1, THEM4, CNGB1, AC240274.1, RABGAP1L, NPHP1, NBPF15, MCOLN3, RHD, CDKAL1, OR8B1P, SSTR2, IKZF3, CYTH2, FAM53C, CREG2, CLCN6,
CRACR2A, SYT5, MTTP, ZNF793, GFRA1, RFTN2, ERVMER34-1, TVP23A, CES3, APBA1, ABHD18, KNOP1, DCP1A, PDE10A, SNX27, CRADD, RP11-69A21.2, ZNF385D, PAX6, ANO5, OTUD7B, ARHGAP28, PIK3C3, SNX29P2, CREB1,
DSTYK, LASP1NB, H2BC6, RP11-192H23.4, RP11-677N16.1, TLR10, RP11-545A16.3, ZNF891, H2AX, ZFP30, CCDC144CP, TBC1D10C, SPECC1, LL22NC03-80A10.6, CYP4F3, RP1-73A14.1, AIPL1, LCOR, RP11-12A20.11, EEF1A1P6, RBM38, MED28, FN3K, WHAMMP2, CCDC83,
HNRNPA3P3, AC005154.7, DMAC2L, TRIM52, NAALADL2, EFCAB11, RCOR1, FRY, SP140L, TMEM186, KDM3A, GAD2, C5AR2, GRIN2B, CHFR, MGAT4C, TMPRSS3, STX1B, ZNF302, ZNF280D, ATXN7L2, ADGRG5, PRRG3, NME7, RP11-588H23.5,
SLC45A4, TBR1, VPS26BP1, ADIPOR1P2, FAM181A, GRAMD4P3, ZC3H13, AC104389.2, SHISAL2A, KLF1, GPR135, RP11-114M5.1, RHOQP2, RPL37AP1, RP11-162A23.5, VENTXP3, CACNA1D, RBMS2P1, AC104389.1, U2SURP, TRIM56, RPL5P22, RP1-179P9.3, TSGA13, RP11-349N19.2,
RP11-1074O12.1, MTCO1P53, CTD-3148I10.9, BMPR1A, ACP4, SCIMP, GYPB, PDE6B, H2BC7, POLR1HASP, CTD-2647E9.1, HDAC9, MUC22, CLN8, SIM2, RP11-481L19.2, SMIM31, SPRY3, KIR3DX1, ATAD3C, JRK, PXMP4, ZNF19, SNRK, RP11-586D19.1

Transcription factor: ZNF345 (zinc finger protein 345)
